Organism: Homo sapiens
Source: Harmonizome dataset CTD Gene-Chemical Interactions
Set type: chemical
Association: gene-chemical associations by manual literature curation
Measurement: association by literature curation

Genes (8):
AREG, STAT3, NFKB1, MYLK, EGF, RELA, POMC, ERBB4

Gene list: pervanadate
Link: http://ctdbase.org/detail.go?type=chem&acc=C076715
